response to transition metal nanoparticle
Homo sapiens, Gene Ontology annotations

Any process that results in a change in state or activity of a cell or an organism (in terms of movement, secretion, enzyme production, gene expression, etc.) as a result of a transition metal nanoparticle.

Identifier: GO:1990267
Parent terms: is a response to chemical
Child terms with annotated genes: response to gold nanoparticle (2)
Aspect: biological process
Evidence codes: IEA electronic annotation

Genes annotated directly (1):
- GOT1 (glutamic-oxaloacetic transaminase 1): involved in, IEA

Further genes annotated to more specific terms (2):
TNF MPO
